BAICALEIN
Homo sapiens, DGIdb

Targets (26):
- ALDH1A1 (aldehyde dehydrogenase 1 family member A1): DTC
- ALOX15 (arachidonate 15-lipoxygenase): DTC
- APEX1 (apurinic/apyrimidinic endodeoxyribonuclease 1): DTC
- BLM (BLM RecQ like helicase): DTC
- CYP1A2 (cytochrome P450 family 1 subfamily A member 2): DTC
- CYP2C19 (cytochrome P450 family 2 subfamily C member 19): DTC
- CYP2C9 (cytochrome P450 family 2 subfamily C member 9): DTC
- CYP2D6 (cytochrome P450 family 2 subfamily D member 6 (gene/pseudogene)): DTC
- CYP3A4 (cytochrome P450 family 3 subfamily A member 4): DTC
- EGLN1 (egl-9 family hypoxia inducible factor 1): DTC
- FEN1 (flap structure-specific endonuclease 1): DTC
- GPR35 (G protein-coupled receptor 35): DTC
- HIF1AN (hypoxia inducible factor 1 subunit alpha inhibitor): DTC
- HPGD (15-hydroxyprostaglandin dehydrogenase): DTC
- HSD17B10 (hydroxysteroid 17-beta dehydrogenase 10): DTC
- KDM4E (lysine demethylase 4E): DTC
- L3MBTL1 (L3MBTL histone methyl-lysine binding protein 1): DTC
- MAPT (microtubule associated protein tau): DTC
- MGAM (maltase-glucoamylase): DTC
- MSH2 (mutS homolog 2): JAX-CKB
- NR3C1 (nuclear receptor subfamily 3 group C member 1): DTC
- POLH (DNA polymerase eta): DTC
- POLK (DNA polymerase kappa): DTC
- RECQL (RecQ like helicase): DTC
- THRB (thyroid hormone receptor beta): DTC
- TP53 (tumor protein p53): DTC
